Organism: Caenorhabditis elegans
Source: WormEnrichr library GO Cellular Component AutoRIF Predicted zscore
Set type: genes predicted for the term from their co-expression with genes already linked to it

Genes (200):
slo-1, lec-3, myrf-2, T28D6.4, frm-5.1, unc-9, ncx-2, jph-1, let-2, clc-8, nhr-3, Y75B8A.6, Y64G10A.7, C11E4.6, lin-17, egl-8, H11E01.3, egl-15, inx-5, eef-1A.2, fhod-1, Y39G10AR.11, dys-1, klc-2, F25F8.1,
unc-43, F54C8.6, cdh-5, cfi-1, lev-10, dep-1, uig-1, dip-2, nhr-119, mig-10, pat-12, emb-9, W05B5.1, atgp-1, kin-29, F14B8.5, scd-1, inx-1, kin-2, frm-7, egl-19, col-76, gogo-1, deb-1, pitp-1,
sup-37, kin-36, ptp-3, ttyh-1, ifb-1, ctbp-1, B0198.3, mlk-1, hum-6, pat-2, gpb-1, F11D5.1, unc-52, col-99, pry-1, apa-2, crb-1, rig-1, tax-6, inx-13, grh-1, tsp-14, ZK287.1, nlg-1, igcm-1,
let-805, madd-2, clc-6, mrp-1, zag-1, F54D1.6, unc-44, unc-112, plc-1, tln-1, gid-2, ZC190.4, hlb-1, vab-19, unc-36, soc-2, ddr-1, fln-2, lin-59, syd-1, spc-1, ldb-1, W03G11.4, eps-8, sorb-1,
jmjd-3.1, tmc-2, egl-10, wdr-62, ttx-1, dnbp-1, vab-10, hif-1, F42C5.9, cdh-1, syg-2, exc-5, asd-2, ifd-1, egl-44, lim-8, nhr-45, sma-9, zfh-2, K09F5.6, unc-70, ddr-2, lrch-1, rig-3, egl-30,
bug-1, C24A8.6, ltd-1, nep-2, tmem-24, attf-4, ptp-1, dgn-1, unc-83, hda-4, ajm-1, aat-3, apl-1, T21B6.3, gldi-9, bam-2, Y65B4BL.1, unc-53, cst-2, mig-6, alg-1, shn-1, gfrl-1, ifo-1, aex-3,
frm-3, feh-1, F43B10.1, fmil-1, plx-2, pes-4, nlr-1, T23F2.2, grdn-1, zfp-1, W01C8.5, T04B8.5, rrc-1, syg-1, gck-4, cdh-9, fdgt-1, blmp-1, gly-6, rga-9, ephx-1, tpa-1, F10G8.8, sem-4, unc-73,
par-1, hlh-30, tag-278, lin-14, unc-51, acy-3, nkb-1, dyc-1, gei-1, W06H8.6, unc-82, ncam-1, jac-1, tag-343, ifp-1, R03H10.2, pan-1, toe-4, tub-2, exc-7, zoo-1, hum-4, C14B9.2, pat-4, dlk-1

Gene set: microvillus (GO:0005902)
